Disease: congenital disorder of glycosylation Iy
Species: Caenorhabditis elegans
Database: Alliance of Genome Resources disease annotations
Description: A congenital disorder of glycosylation I that is characterized by neurologic abnormalities (global developmental delay in language, social skills and fine and gross motor development, intellectual disability, hypotonia, microcephaly, seizures/epilepsy), facial dysmorphism (deep set eyes, large ears, hypoplastic vermillion of upper lip, large mouth with widely spaced teeth), feeding problems often due to chewing difficulties and aversion to food with certain textures, failure to thrive, gastrointestinal abnormalities (reflux or vomiting) and strabismus and has material basis in hemizygous mutation in the SSR4 gene on chromosome Xq28.
Identifier: DOID:0080574
Synonyms: CDG1Y; CDG IY; CDGIy; congenital disorder of glycosylation 1y; congenital disorder of glycosylation type 1Y; congenital disorder of glycosylation, type Iy
Parent terms: is a congenital disorder of glycosylation type I; is a X-linked recessive disease
Evidence codes: IEA electronic annotation

Associated genes (1):
- trap-4 (Translocon-associated protein subunit delta): implicated via orthology, IEA based on SSR4 (Hsa)
